Organism: Homo sapiens
Source: Harmonizome dataset ENCODE Transcription Factor Binding Site Profiles (part 2 of 3)
Set type: transcription factor binding site profile
Association: gene-transcription factor binding site profile associations by binding of transcription factor near transcription start site of gene in cell line
Measurement: transcription factor DNA-binding by ChIP-seq

Genes, continued:
HGSNAT, HHATL, HHEX, HIBADH, HIBCH, HIGD1A, HIGD2A, HIKESHI, HILPDA, HINT1, HINT2, HINT3, HIP1, HIPK1, HIPK2, HIPK3, HIRA, HIRIP3, HIVEP1, HJURP, HLCS, HLF, HLTF, HLX, HM13,
HMBOX1, HMBS, HMGA1, HMGB1, HMGB2, HMGCL, HMGCR, HMGCS1, HMGN1, HMGN2, HMGN4, HMGXB3, HMGXB4, HMMR, HMOX2, HMX3, HNMT, HNRNPA2B1, HNRNPA3, HNRNPAB, HNRNPD, HNRNPDL, HNRNPF, HNRNPH3, HNRNPK,
HNRNPL, HNRNPLL, HNRNPR, HNRNPU, HNRNPUL1, HOMER1, HOOK2, HOOK3, HOXB2, HOXB4, HOXB6, HOXB9, HOXC4, HOXC5, HOXC6, HP1BP3, HPCA, HPCAL1, HPD, HPN, HPS1, HR, HRAS, HRC, HRH3,
HRK, HROB, HS1BP3, HS3ST3A1, HS3ST3B1, HS3ST6, HS6ST1, HSCB, HSD11B1L, HSD11B2, HSD17B1, HSD17B11, HSD17B14, HSD17B4, HSD3B7, HSDL1, HSDL2, HSF1, HSF2BP, HSF4, HSP90AB1, HSPA13, HSPA14, HSPA1L, HSPA4,
HSPA4L, HSPA5, HSPA9, HSPB1, HSPB2, HSPB2-C11orf52, HSPB6, HSPBP1, HSPD1, HSPE1, HSPE1-MOB4, HSPG2, HTATIP2, HTR5A, HTR6, HTRA2, HUS1, HUWE1, HVCN1, HYAL3, HYCC1, HYOU1, HYPK, IARS1, IARS2,
IBA57, ICA1, ICAM1, ICAM4, ICAM5, ICE1, ICE2, ICMT, ICOSLG, ID1, ID2, ID3, IDE, IDH1, IDH2, IDH3A, IDH3G, IDI1, IDUA, IER2, IER3, IER5, IER5L, IFFO2, IFI30,
IFITM1, IFITM5, IFNAR1, IFNGR2, IFRD2, IFT140, IFT25, IFT38, IFT46, IFT52, IFT54, IFT56, IFT70B, IGDCC4, IGF2BP1, IGF2BP2, IGF2BP3, IGF2R, IGFBP4, IGFBP6, IGFLR1, IGHMBP2, IGSF3, IGSF9, IKBKB,
IKBKG, IKZF1, IKZF4, IL10RA, IL10RB, IL11, IL11RA, IL13RA1, IL15RA, IL17D, IL18RAP, IL27RA, IL40, IL4I1, IL4R, IL6, IL6R, ILK, IMMP2L, IMMT, IMP3, IMP4, IMPA2, IMPDH1, IMPDH2,
INAFM1, ING2, ING3, ING4, ING5, INHA, INKA1, INKA2, INO80, INO80B, INO80B-WBP1, INO80C, INO80E, INPP4A, INPP5B, INPP5E, INPPL1, INSIG1, INSIG2, INSM2, INSR, INSRR, INTS1, INTS11, INTS12,
INTS14, INTS15, INTS4, INTS5, INTS6L, INTS9, IPMK, IPO13, IPO4, IPO7, IPO9, IPPK, IQCC, IQCE, IQCH, IQCK, IQGAP1, IQGAP2, IQUB, IRAG1-AS1, IRAK2, IREB2, IRF1, IRF2BP1, IRF2BP2,
IRF2BPL, IRF3, IRF6, IRF9, IRGQ, IRS1, ISCA1, ISG15, ISG20, ISG20L2, ISL2, ISOC1, IST1, ISYNA1, ITGA2B, ITGA5, ITGAV, ITGB1, ITGB1BP1, ITGB3, ITGB3BP, ITGB5, ITPK1, ITPKA, ITPKC,
ITPR1, ITPR2, ITPR3, ITPRID2, ITSN1, IVNS1ABP, IZUMO1, IZUMO4, JADE1, JADE2, JAG2, JAGN1, JAK1, JAK2, JARID2, JKAMP, JMJD1C, JMJD4, JMJD6, JMJD7, JMJD7-PLA2G4B, JMJD8, JOSD1, JOSD2, JPT1,
JPT2, JPX, JRK, JRKL, JUN, JUNB, JUND, JUP, KANSL3, KARS1, KAT2B, KAT6A, KAT6B, KATNA1, KATNBL1, KATNIP, KAZALD1, KBTBD2, KBTBD4, KBTBD7, KCMF1, KCNA7, KCNAB2, KCNB1, KCNC3,
KCNH1, KCNH2, KCNH3, KCNH4, KCNH6, KCNJ11, KCNJ4, KCNK1, KCNK12, KCNK5, KCNMB4, KCNN4, KCNQ4, KCNQ5, KCNS2, KCTD11, KCTD12, KCTD13, KCTD15, KCTD17, KCTD18, KCTD19, KCTD2, KCTD20, KCTD21,
KCTD5, KCTD6, KCTD7, KCTD9, KDELR2, KDELR3, KDM1A, KDM1B, KDM2A, KDM2B, KDM3B, KDM4C, KDM5B, KDM6A, KDM6B, KDM7A, KDSR, KEAP1, KEL, KGD4, KHDC1, KHDC1L, KHDRBS1, KHK, KIAA0232,
KIAA0319L, KIAA0513, KIAA0586, KIAA0753, KIAA1143, KIAA1191, KIAA1328, KIAA1586, KIAA1958, KIAA2013, KICS2, KIF11, KIF13A, KIF15, KIF16B, KIF20A, KIF21A, KIF22, KIF23, KIF26B, KIF27, KIF2A, KIF2C, KIF5A, KIF9,
KIFBP, KIFC2, KIFC3, KIRREL2, KISS1R, KIT, KLC1, KLC2, KLC3, KLC4, KLF1, KLF10, KLF11, KLF13, KLF14, KLF15, KLF16, KLF3, KLF5, KLF6, KLHDC1, KLHDC2, KLHDC3, KLHDC4, KLHL11,
KLHL12, KLHL17, KLHL18, KLHL2, KLHL20, KLHL21, KLHL22, KLHL23, KLHL24, KLHL27, KLHL30, KLHL36, KLHL40, KLHL42, KLHL5, KLHL8, KLK1, KLK13, KLLN, KMT2A, KMT2C, KMT2D, KMT2E, KMT5A, KMT5B,
KNOP1, KNSTRN, KPNA3, KPNA5, KPNA6, KPNA7, KPNB1, KPTN, KRABD3, KRAS, KREMEN2, KRI1, KRT18, KRT19, KRT3, KRT77, KRT79, KRT8, KTI12, KXD1, KYAT1, KYAT3, L1CAM, L2HGDH, L3HYPDH,
LACTB, LACTB2, LAGE3, LAMA5, LAMB2, LAMC3, LAMP1, LAMTOR1, LAMTOR2, LAMTOR4, LAMTOR5, LANCL2, LAP3, LAPTM4A, LAPTM4B, LARGE2, LARP1B, LARS2, LASP1, LATS1, LBH, LBR, LBX2, LCA5L, LCAT,
LCN2, LCN8, LCOR, LCORL, LCP1, LDAH, LDB1, LDHA, LDLR, LDLRAD3, LEF1, LEMD2, LENG1, LENG8, LETM2, LGALS1, LGALS8-AS1, LGI4, LGR5, LHFPL2, LHFPL4, LHFPL5, LHPP, LHX4, LHX6,
LIAT1, LIG1, LIG3, LIMA1, LIMD1, LIMK1, LIMK2, LIMS1, LIN28B, LIN54, LIN7B, LIN9, LINC00092, LINC00115, LINC00200, LINC00221, LINC00235, LINC00239, LINC00240, LINC00273, LINC00339, LINC00467, LINC00526, LINC01011, LINC01194,
LINC01465, LINC01547, LINC01565, LINC01816, LINC02875, LINC02897, LINC02908, LINGO1, LIPC, LIPT1, LIPT2, LIX1L, LLGL2, LMBR1, LMBRD2, LMF2, LMLN, LMNA, LMNB1, LMNTD2, LMO2, LMOD1, LMTK3, LNPEP, LNPK,
LNX2, LOC100126784, LOC100129518, LOC100129917, LOC100130417, LOC100130691, LOC100130950, LOC100131496, LOC100131564, LOC100131655, LOC100131691, LOC100132215, LOC100132352, LOC100132356, LOC100133091, LOC100134368, LOC100270746, LOC100272217, LOC100287015, LOC100287036, LOC100287042, LOC100287944, LOC100288069, LOC100288181, LOC100288842,
LOC100289230, LOC100289495, LOC100289561, LOC100294362, LOC100499484, LOC100505549, LOC100505658, LOC100505666, LOC100505795, LOC100506023, LOC100506207, LOC100506368, LOC100506469, LOC100506746, LOC100506801, LOC100506844, LOC100507053, LOC100507346, LOC100507373, LOC100507377, LOC100507501, LOC100507557, LOC100507564, LOC100507634, LOC100630918,
LOC100630923, LOC113230, LOC143666, LOC145783, LOC148413, LOC150776, LOC151174, LOC153684, LOC256880, LOC283922, LOC284837, LOC284865, LOC286059, LOC286190, LOC339807, LOC344967, LOC374443, LOC389247, LOC391322, LOC399815, LOC400927, LOC401052, LOC440028, LOC440434, LOC440600,
LOC441204, LOC642236, LOC642852, LOC643201, LOC643339, LOC643387, LOC643770, LOC644656, LOC644961, LOC645166, LOC646762, LOC647323, LOC648691, LOC652276, LOC727710, LOC728323, LOC728613, LOC728730, LOC728739, LOC728743, LOC728752, LOC729506, LOC729609, LOC730101, LOC81691,
LOC93622, LONP1, LONP2, LONRF2, LONRF3, LOXL1, LPCAT3, LPCAT4, LPGAT1, LPIN1, LPIN2, LPIN3, LPXN, LRBA, LRCH3, LRFN4, LRG1, LRIF1, LRIG2, LRP1, LRP10, LRP11, LRP12, LRP6, LRP8,
LRPPRC, LRRC10B, LRRC14, LRRC20, LRRC24, LRRC26, LRRC27, LRRC36, LRRC37A3, LRRC40, LRRC41, LRRC42, LRRC45, LRRC46, LRRC47, LRRC56, LRRC57, LRRC58, LRRC59, LRRC61, LRRC71, LRRC73, LRRC8A, LRRC8B, LRRC8C,
LRRC8C-DT, LRRC8D, LRRFIP2, LRRK1, LRSAM1, LRWD1, LSM10, LSM11, LSM14B, LSM3, LSM4, LSR, LSS, LTBP1, LTBP2, LTBP3, LTBR, LTV1, LUC7L, LUC7L2, LUC7L3, LURAP1, LUZP1, LY6E, LY6E-DT,
LY6S-AS1, LYL1, LYN, LYPD4, LYPLA1, LYPLA2, LYPLAL1, LYRM1, LYRM4, LYSET, LYSMD3, LYZL6, LZIC, LZTFL1, LZTR1, LZTS2, MACF1, MACIR, MACO1, MACROD1, MACROH2A1, MAD2L1BP, MAF1, MAFA, MAFG,
MAFG-AS1, MAFK, MAGEA8, MAGOH, MAK, MAK16, MALAT1, MAML2, MAML3, MAN1A1, MAN1A2, MAN1B1, MAN2A2, MAN2B2, MAN2C1, MANBAL, MANEAL, MAP1B, MAP1LC3B, MAP1LC3B2, MAP1LC3C, MAP1S, MAP2K1, MAP2K2, MAP2K4,
MAP2K5, MAP2K7, MAP3K1, MAP3K10, MAP3K11, MAP3K12, MAP3K14, MAP3K20, MAP3K3, MAP3K4, MAP3K5, MAP3K6, MAP3K7, MAP3K8, MAP4, MAP4K3, MAP4K5, MAP7, MAP7D1, MAPK1, MAPK11, MAPK12, MAPK13, MAPK14, MAPK15,
MAPK1IP1L, MAPK3, MAPK6, MAPK8IP1, MAPK8IP2, MAPK8IP3, MAPKAPK2, MAPKAPK3, MAPKAPK5, MAPKAPK5-AS1, MAPKBP1, MAPRE1, MAPRE3, MAPT, MARCHF3, MARCHF4, MARCHF6, MARCHF7, MARCHF8, MARCKSL1, MARF1, MARS2, MAST3, MASTL, MAT2A,
MATCAP1, MATCAP2, MATN2, MATN4, MATR3, MAU2, MAZ, MBD3, MBD6, MBLAC1, MBLAC2, MBNL1, MBOAT1, MBOAT7, MBTD1, MBTPS1, MC1R, MCAT, MCCC2, MCEE, MCF2L2, MCFD2, MCIDAS, MCL1, MCM3AP,
MCM3AP-AS1, MCM4, MCM6, MCM7, MCM8, MCMBP, MCOLN1, MCPH1, MCRIP1, MCRIP2, MCRS1, MCTS1, MCUB, MCUR1, MDC1, MDH2, MDK, MDM2, MDM4, MDN1, MDP1, ME1, MEA1, MEAF6, MEAK7,
MECOM, MECR, MED10, MED11, MED14, MED15, MED17, MED18, MED20, MED23, MEF2A, MEF2D, MEIG1, MEIOB, MEIS1, MEIS2, MELK, MELTF, MELTF-AS1, MEMO1, MEN1, MEPCE, MERTK, MESD, MESP1,
MESP2, METAP1, METAP1D, METAP2, METRN, METRNL, METTL1, METTL13, METTL21A, METTL23, METTL25, METTL25B, METTL26, METTL27, METTL2B, METTL5, METTL6, METTL8, METTL9, MEX3A, MEX3B, MEX3D, MFGE8, MFN1, MFN2,
MFSD1, MFSD11, MFSD12, MFSD2B, MFSD8, MGA, MGAT1, MGAT3, MGAT4B, MGC12916, MGC16275, MGC72080, MGME1, MGRN1, MGST2, MGST3, MIA3, MIB2, MICAL1, MICAL2, MICAL3, MICALL2, MICOS10, MICOS10-NBL1, MICOS13,
MICU1, MIDN, MIEF2, MIEN1, MIER2, MIF, MIF4GD, MIGA1, MIMS1, MINDY2, MINK1, MIOS, MIPOL1, MIR10A, MIR1181, MIR1205, MIR1207, MIR1224, MIR1227, MIR1234, MIR124-3, MIR1250, MIR1253, MIR126, MIR1260B,
MIR1265, MIR1286, MIR1292, MIR1293, MIR1306, MIR1307, MIR130B, MIR132, MIR135B, MIR142, MIR144, MIR148A, MIR153-1, MIR1538, MIR1539, MIR17, MIR17HG, MIR181A2HG, MIR182, MIR18A, MIR1908, MIR191, MIR1915, MIR1915HG, MIR193B,
MIR194-1, MIR196A1, MIR202, MIR210, MIR210HG, MIR212, MIR215, MIR22, MIR22HG, MIR26A1, MIR2861, MIR301B, MIR3143, MIR3175, MIR3178, MIR3188, MIR3189, MIR3190, MIR3191, MIR3193, MIR320A, MIR330, MIR33A, MIR345, MIR3610,
MIR3613, MIR3615, MIR3618, MIR3621, MIR3648-1, MIR3649, MIR3651, MIR365A, MIR3677, MIR3678, MIR3684, MIR3687-1, MIR3912, MIR3917, MIR3928, MIR3936, MIR3939, MIR3960, MIR425, MIR4252, MIR4257, MIR4281, MIR4309, MIR4322, MIR4442,
MIR4453, MIR4453HG, MIR4467, MIR4469, MIR4470, MIR4479, MIR4488, MIR4492, MIR4505, MIR4515, MIR4519, MIR451A, MIR451B, MIR4521, MIR4523, MIR4530, MIR4638, MIR4646, MIR4651, MIR4658, MIR4659A, MIR4659B, MIR4664, MIR4666A, MIR4674,
MIR4690, MIR4706, MIR4707, MIR4716, MIR4724, MIR4727, MIR4729, MIR4732, MIR4734, MIR4736, MIR4738, MIR4740, MIR4754, MIR4757, MIR4761, MIR4781, MIR4784, MIR4792, MIR484, MIR557, MIR589, MIR636, MIR638, MIR639, MIR648,
MIR661, MIR663A, MIR663B, MIR675, MIR7-3, MIR7-3HG, MIR760, MIR762, MIR9-1, MIR92B, MIR99B, MIRLET7BHG, MIRLET7E, MIRLET7I, MIS18A, MISO1, MITD1, MIX23, MKLN1, MKNK2, MKRN1, MKRN2, MKS1, MLEC, MLF1,
MLF2, MLLT1, MLLT10, MLLT11, MLLT6, MLST8, MLX, MLXIP, MLXIPL, MMAA, MMAB, MMADHC, MMP15, MMP24, MMRN2, MMS19, MMUT, MND1, MNS1, MNT, MNX1, MOAP1, MOB1A, MOB1B, MOB3A,
MOB3C, MOB4, MOGS, MOK, MON1A, MON2, MORC3, MORF4L1, MORF4L2, MORN1, MOSPD3, MOV10, MPC1, MPC2, MPG, MPHOSPH10, MPHOSPH6, MPLKIP, MPP3, MPV17, MPZL1, MRGBP, MRGPRG, MRGPRG-AS1, MRI1,
MRM1, MRM2, MRM3, MRNIP, MROH6, MROH8, MRPL1, MRPL10, MRPL14, MRPL16, MRPL17, MRPL19, MRPL2, MRPL20, MRPL21, MRPL23, MRPL23-AS1, MRPL24, MRPL28, MRPL30, MRPL34, MRPL38, MRPL39, MRPL4, MRPL40,
MRPL41, MRPL42, MRPL51, MRPL52, MRPL54, MRPL55, MRPL57, MRPL58, MRPL9, MRPS10, MRPS12, MRPS15, MRPS16, MRPS17, MRPS18A, MRPS18C, MRPS2, MRPS23, MRPS24, MRPS25, MRPS26, MRPS27, MRPS31, MRPS33, MRPS34,
MRPS35, MRPS6, MRS2, MRTFB, MRTO4, MSANTD2, MSANTD3, MSH2, MSH6, MSI2, MSL1, MSRB2, MST1, MST1P2, MST1R, MSTO1, MSTO2P, MT2A, MTA2, MTCH1, MTCH2, MTCL2, MTCP1, MTDH, MTERF1,
MTERF2, MTERF3, MTERF4, MTF1, MTF2, MTFMT, MTFP1, MTFR1, MTFR1L, MTFR2, MTG1, MTG2, MTHFD1L, MTHFD2, MTHFD2L, MTHFR, MTHFS, MTIF2, MTIF3, MTMR10, MTMR12, MTMR14, MTMR3, MTMR4, MTMR6,
MTMR9LP, MTNAP1, MTOR, MTPAP, MTR, MTRES1, MTRF1L, MTRR, MTSS2, MTX1, MUC1, MUCL3, MUS81, MUTYH, MVD, MVK, MXD1, MXD3, MXD4, MXI1, MXRA7, MYADM, MYB, MYBBP1A, MYBL1,
MYBL2, MYBPHL, MYC, MYCBP2, MYCL, MYD88, MYDGF, MYEOV, MYH10, MYH9, MYL12A, MYL12B, MYL6B, MYL9, MYLIP, MYLK3, MYNN, MYO15B, MYO18A, MYO18B, MYO19, MYO1C, MYO1D, MYPOP, MYRF,
MYRIP, MYT1, MZF1, MZT2A, MZT2B, N4BP1, N4BP2, N4BP3, NAA10, NAA15, NAA16, NAA25, NAA38, NAA40, NAA80, NAAA, NAB1, NAB2, NABP1, NABP2, NACA, NACAD, NACC1, NACC2, NADK,
NADK2, NAE1, NAF1, NAGK, NAGLU, NAGPA, NAIF1, NALF1, NAMPT, NANOS1, NANP, NAP1L1, NAP1L4, NAPA, NAPB, NAPEPLD, NAPRT, NARF, NASP, NAT10, NAT14, NAT9, NAXE, NBEAL1, NBEAL2,
NBL1, NBN, NBPF1, NBPF15, NBPF3, NBR1, NCAPD2, NCAPG2, NCAPH2, NCBP1, NCBP3, NCDN, NCEH1, NCKAP1, NCKAP5L, NCLN, NCOA3, NCOA5, NCOA6, NCOR1, NCOR2, NCR3LG1, NCSTN, NDC1, NDE1,
NDFIP1, NDOR1, NDRG1, NDRG2, NDST2, NDUFA10, NDUFA11, NDUFA12, NDUFA13, NDUFA6, NDUFAB1, NDUFAF1, NDUFAF3, NDUFAF4, NDUFAF6, NDUFAF7, NDUFB10, NDUFB2, NDUFB7, NDUFB9, NDUFC1, NDUFC2, NDUFC2-KCTD14, NDUFS2, NDUFS3,
NDUFS5, NDUFS7, NDUFV1, NDUFV2, NDUFV3, NEAT1, NEBL, NECAB2, NECAB3, NECAP2, NECTIN1, NECTIN2, NEDD1, NEDD4, NEFH, NEIL1, NEIL2, NEIL3, NEK1, NEK2, NEK5, NEK6, NEK8, NELFA, NELFB,
NEMP2, NENF, NET1, NETO2, NEU1, NEU3, NEURL2, NEUROD4, NFAT5, NFATC2IP, NFATC3, NFE2, NFE2L1, NFE2L2, NFIA, NFIC, NFIL3, NFIX, NFKB1, NFKB2, NFKBIA, NFKBID, NFKBIE, NFKBIL1, NFS1,
NFU1, NFX1, NFYA, NFYC, NGFR, NGLY1, NHEJ1, NHERF1, NHERF2, NHLRC4, NHSL1-AS1, NHSL3, NIBAN1, NIBAN2, NIBAN3, NICOL1, NIFK, NINJ1, NIPA2, NIPAL3, NIPBL, NIPSNAP3A, NIT2, NKAPP1, NKIRAS1,
NKIRAS2, NKTR, NLE1, NLN, NME1, NME1-NME2, NME2, NME3, NME4, NME6, NMNAT1, NMNAT3, NMRAL1, NMRK1, NMU, NNMT, NOAZFP, NOC2L, NOC3L, NOC4L, NOCT, NOD1, NOL10, NOL11, NOL12,
NOL3, NOL7, NOL8, NOL9, NOM1, NOP10, NOP14, NOP14-AS1, NOP16, NOP2, NOP53, NOP56, NOP58, NOP9, NOPCHAP1, NOTCH1, NOTCH2NLA, NOTUM, NOXA1, NPAS1, NPAS4, NPAT, NPB, NPC1, NPDC1,
NPFF, NPHP4, NPL, NPLOC4, NPM1, NPM3, NPPB, NPPC, NPRL2, NPRL3, NPTXR, NPW, NQO1, NQO2, NR0B2, NR1D1, NR1D2, NR1H2, NR1H3, NR2C1, NR2C2, NR2F2, NR2F6, NR4A1, NR4A2,
NR4A3, NR6A1, NRARP, NRAS, NRBF2, NRBP1, NRBP2, NRDC, NRF1, NRG4, NRIP1, NRIP3, NRN1, NRROS, NRXN2, NSD1, NSD2, NSD3, NSDHL, NSFL1C, NSL1, NSMAF, NSMCE2, NSMCE4A, NSUN2,
NSUN4, NSUN5, NT5C, NT5C2, NT5C3A, NT5DC1, NT5DC2, NT5DC3, NTAQ1, NTHL1, NTMT1, NTRK1, NUB1, NUCB1, NUCB2, NUCKS1, NUDCD2, NUDT1, NUDT12, NUDT15, NUDT17, NUDT18, NUDT3, NUDT4, NUDT4B,
NUDT6, NUDT8, NUDT9, NUF2, NUFIP2, NUMBL, NUP133, NUP153, NUP188, NUP210, NUP214, NUP35, NUP37, NUP54, NUP62, NUS1, NUSAP1, NUTF2, NXF1, NXNL2, NXPH1, NXT1, NYAP1, OAF, OARD1,
OAT, OAZ1, OAZ2, OAZ3, OBSL1, OCEL1, OCIAD1, ODAD1, ODAD3, ODC1, ODF2, ODR4, OGDH, OGDHL, OGFOD3, OGFR, OGG1, OGT, OIP5, ONECUT3, OPA1, OPHN1, OPLAH, OPN3, OPRL1,
OR52A1, OR52A5, ORAI2, ORAI3, ORC5, ORC6, ORMDL1, ORMDL3, OSBPL3, OSBPL5, OSBPL6, OSBPL7, OSBPL8, OSER1, OSGIN1, OSGIN2, OST4, OSTF1, OSTM1, OTOP2, OTUD1, OTUD4, OTUD5, OTUD6B, OTUD7B,
OTULIN, OTX1, OXNAD1, OXSM, OXSR1, OXTR, P2RX1, P2RX3, P2RX4, P2RX5, P2RX5-TAX1BP3, P2RX6, P2RX6P, P2RY1, P2RY11, P4HA1, P4HA2, P4HB, P4HTM, PA2G4, PABPC1, PABPC1L, PABPC4, PACC1, PACRGL,
PACS1, PAFAH1B2, PAFAH1B3, PAFAH2, PAGE1, PAGR1, PAICS, PAIP1, PAIP2, PAK1, PAK1IP1, PAK2, PALB2, PALD1, PALS1, PALS2, PAM16, PAN3, PAN3-AS1, PANK3, PANK4, PANX1, PANX2, PAPOLA, PAQR4,
PAQR8, PAQR9, PARD6B, PARK7, PARL, PARN, PARP1, PARP12, PARP2, PARP3, PARP4, PARP6, PARPBP, PATL1, PATZ1, PAXBP1, PAXBP1-AS1, PAXIP1, PAXX, PBK, PBLD, PBX2, PC, PCBD1, PCBD2,
PCBP1, PCBP1-AS1, PCBP2, PCCA, PCDH1, PCDH9, PCDHA1, PCED1B, PCF11, PCGF1, PCGF2, PCGF3, PCGF6, PCID2, PCIF1, PCK2, PCM1, PCMT1, PCNA, PCNA-AS1, PCNT, PCNX1, PCNX3, PCNX4, PCOLCE,
PCSK1, PCSK4, PCSK6, PCSK7, PCYOX1, PCYT1A, PCYT2, PDCD1, PDCD10, PDCD2, PDCD2L, PDCD5, PDCD6, PDCD6IP, PDCD7, PDCL3, PDE4A, PDE7A, PDE8A, PDF, PDGFA, PDHB, PDHX, PDIA3, PDIA4,
PDIA5, PDIK1L, PDK1, PDLIM1, PDLIM4, PDLIM5, PDLIM7, PDP2, PDPK1, PDRG1, PDS5A, PDS5B, PDSS1, PDSS2, PDXDC1, PDXDC2P-NPIPB14P, PDXK, PDXP, PDZD9, PDZK1, PEAR1, PEBP1, PEDS1, PEDS1-UBE2V1, PELI3,
PELP1, PEMT, PEPD, PER1, PER3, PERP, PET117, PEX1, PEX10, PEX11B, PEX12, PEX13, PEX14, PEX26, PEX3, PEX5, PEX6, PFAS, PFDN4, PFKFB1, PFKFB2, PFKFB3, PFKFB4, PFKM, PFKP,
PFN1, PFN4, PGAM1, PGAM5, PGAP6, PGBD1, PGBD2, PGD, PGGHG, PGGT1B, PGLS, PGM2, PGM3, PGP, PGPEP1, PGRMC2, PGS1, PHACTR4, PHAF1, PHETA1, PHF1, PHF10, PHF12, PHF13, PHF19,
PHF20, PHF21A, PHF6, PHIP, PHLDA1, PHLDA2, PHLDB1, PHLPP1, PHOSPHO2, PHOSPHO2-KLHL23, PHPT1, PHRF1, PHTF1, PHTF2, PHYH, PHYKPL, PI4KA, PIAS1, PIAS2, PIAS4, PICALM, PIDD1, PIERCE1, PIEZO1, PIF1,
PIGC, PIGF, PIGL, PIGN, PIGP, PIGQ, PIGU, PIGV, PIGW, PIGX, PIGY, PIGZ, PIK3CD, PIK3IP1, PIK3R1, PIK3R2, PIK3R3, PIM1, PIM3, PIN1, PINK1, PINX1, PIP4K2B, PIP4K2C, PIP4P2,
PIP5K1B, PIP5K1C, PIR, PIR-FIGF, PITHD1, PITPNA, PITPNC1, PITPNM1, PITX1, PITX3, PIWIL4, PJA2, PJVK, PKDCC, PKIG, PKM, PKMYT1, PKN1, PKN3, PKP2, PKP3, PKP4, PLA2G15, PLAAT3, PLAGL1,
PLAGL2, PLAU, PLAUR, PLBD2, PLCB3, PLCD3, PLCG1, PLD1, PLD3, PLD6, PLEC, PLEKHA1, PLEKHA2, PLEKHA3, PLEKHA4, PLEKHA5, PLEKHA8P1, PLEKHB2, PLEKHF1, PLEKHF2, PLEKHG2, PLEKHG4, PLEKHH3, PLEKHJ1, PLEKHM2,
PLEKHM3, PLEKHN1, PLEKHO1, PLEKHO2, PLIN2, PLIN3, PLK1, PLK3, PLK5, PLOD1, PLOD3, PLP2, PLPBP, PLPPR3, PLS1, PLSCR3, PLVAP, PLXDC1, PLXNA2, PLXNB3, PMAIP1, PMM2, PMPCA, PMPCB, PMS1,
PMS2, PMS2P3, PMS2P4, PMVK, PNKP, PNMA1, PNMT, PNO1, PNOC, PNPLA2, PNPLA7, PNPLA8, PNPO, PNRC1, PNRC2, POC1A, POC1B, POC1B-GALNT4, PODXL2, POFUT1, POFUT2, POFUT3, POFUT4, POGK, POGLUT2,
POGLUT3, POLB, POLD1, POLD3, POLD4, POLDIP3, POLE, POLE2, POLE3, POLE4, POLG, POLG2, POLH, POLK, POLM, POLR1C, POLR1D, POLR1E, POLR1G, POLR1H, POLR2A, POLR2C, POLR2D, POLR2F, POLR2G,
POLR2H, POLR2I, POLR2J4, POLR2K, POLR2L, POLR3A, POLR3B, POLR3C, POLR3D, POLR3E, POLR3G, POLR3H, POLR3K, POM121, POMP, POMT1, POP1, POP4, POP7, POR, POU2F1, POU3F1, POU3F2, POU6F1, PPA2,
PPAN, PPAN-P2RY11, PPARD, PPARGC1B, PPAT, PPCS, PPDPF, PPFIA1, PPFIA3, PPIA, PPIB, PPID, PPIF, PPIG, PPIH, PPIL1, PPIL2, PPIL4, PPIL6, PPM1B, PPM1F, PPM1H, PPM1J, PPM1N, PPOX,
PPP1CA, PPP1CB, PPP1R12A, PPP1R12B, PPP1R13L, PPP1R14A, PPP1R14B, PPP1R15A, PPP1R15B, PPP1R26, PPP1R35, PPP1R37, PPP1R3D, PPP1R3E, PPP1R8, PPP1R9B, PPP2R1B, PPP2R2A, PPP2R5A, PPP2R5B, PPP3CB, PPP3CC, PPP3R1, PPP4R1, PPP4R1L,
PPP4R2, PPP4R3A, PPP5C, PPP6C, PPP6R1, PPP6R2, PPP6R3, PPT1, PQBP1, PRADC1, PRAM1, PRAME, PRAP1, PRC1, PRCD, PRCP, PRDM10, PRDM10-DT, PRDM15, PRDX1, PRDX2, PRDX4, PRDX5, PRDX6, PRECSIT,
PRELID1, PRELID2, PRELID3A, PREP, PREPL, PREX1, PRICKLE3, PRICKLE4, PRIM1, PRIMPOL, PRKAA1, PRKAB1, PRKAB2, PRKACA, PRKACB, PRKAG1, PRKAG2, PRKAR1B, PRKAR2B, PRKCB, PRKCE, PRKCG, PRKCI, PRKCQ, PRKCSH,
PRKD2, PRKDC, PRKRA, PRKRIP1, PRMT1, PRMT2, PRMT2IP, PRMT3, PRMT7, PRMT8, PRMT9, PRNP, PROCA1, PRORSD1P, PROS1, PROSER2, PROSER3, PRPF18, PRPF3, PRPF38B, PRPF4, PRPF40A, PRPF40B, PRPF6, PRPF8,
PRPH, PRPSAP1, PRPSAP2, PRR12, PRR14, PRR14L, PRR19, PRRC2C, PRRT1, PRRT2, PRRT3, PRSS21, PRSS27, PRSS30P, PRSS50, PRSS56, PRTFDC1, PRX, PRXL2B, PRXL2C, PSAP, PSCA, PSD, PSD4, PSEN2,
PSMA4, PSMA5, PSMA7, PSMB1, PSMB10, PSMB3, PSMB4, PSMC4, PSMC5, PSMD11, PSMD12, PSMD13, PSMD14, PSMD3, PSMD4, PSMD5, PSMD6, PSMD8, PSMD9, PSME3, PSMG1, PSMG2, PSMG3, PSMG4, PSORS1C2,
PSPH, PSRC1, PSTK, PSTPIP2, PTBP1, PTBP3, PTCD1, PTCD2, PTCH2, PTDSS1, PTDSS2, PTEN, PTGDR2, PTGDS, PTGER1, PTGER3, PTGES2, PTGES3, PTGR1, PTGR3, PTH2, PTK2, PTK6, PTMA, PTMS,
PTOV1, PTP4A1, PTP4A2, PTPMT1, PTPN1, PTPN11, PTPN12, PTPN18, PTPN2, PTPN21, PTPN23, PTPN4, PTPN7, PTPN9, PTPRCAP, PTPRF, PTPRN, PTPRN2, PTPRVP, PTRH1, PTRHD1, PTTG1, PTTG1IP, PUF60, PUM1,
PURA, PURB, PURG, PUS1, PUS10, PUS7, PUSL1, PWP1, PWP2, PWWP2A, PWWP2B, PXDC1, PXK, PXMP2, PXMP4, PXN, PXT1, PXYLP1, PYCR1, PYCR2, PYCR3, PYDC1, PYGO2, PYM1, QARS,
QDPR, QKI, QPCTL, QPRT, QRFP, QSER1, QSOX2, QTGAL, QTMAN, QTRT1, QTRT2, R3HDM4, RAB10, RAB11A, RAB11FIP1, RAB11FIP3, RAB14, RAB18, RAB1A, RAB21, RAB22A, RAB23, RAB24, RAB26, RAB2A,
RAB2B, RAB30, RAB31, RAB33B, RAB34, RAB35, RAB36, RAB37, RAB39A, RAB3A, RAB3D, RAB3IL1, RAB40B, RAB40C, RAB43, RAB4A, RAB4B, RAB4B-EGLN2, RAB5A, RAB5C, RAB5IF, RAB6A, RAB8A, RAB8B, RABEP2

Set: HDAC2_K562_hg19_2
